GO term: positive regulation of cholesterol biosynthetic process
Species: Rattus norvegicus
Database: Gene Ontology annotations
Description: Any process that activates or increases the frequency, rate or extent of the chemical reactions and pathways resulting in the formation of cholesterol.
Identifier: GO:0045542
Synonyms: positive regulation of cholesterol anabolism; positive regulation of cholesterol biosynthesis; positive regulation of cholesterol formation; positive regulation of cholesterol synthesis; up regulation of cholesterol biosynthetic process; up-regulation of cholesterol biosynthetic process
Parent terms: is a regulation of cholesterol biosynthetic process; is a positive regulation of cholesterol metabolic process; is a positive regulation of sterol biosynthetic process; is a positive regulation of alcohol biosynthetic process
Regulates: positively regulates cholesterol biosynthetic process
Aspect: biological process
Evidence codes: IBA biological aspect of ancestor; IDA direct assay; IEA electronic annotation; IMP mutant phenotype; ISO sequence orthology; ISS sequence or structural similarity

Genes annotated directly (12):
- Abcg1 (ATP binding cassette subfamily G member 1): involved in, IEA; ISO
- Abcg4 (ATP binding cassette subfamily G member 4): involved in, IEA; ISO
- Cyp7a1 (cytochrome P450 family 7 subfamily A member 1): involved in, IDA (occurs in liver) PMID:23536474
- Fdps (farnesyl diphosphate synthase): involved in, IMP PMID:18637708
- Fgf1 (fibroblast growth factor 1): involved in, ISS; ISO
- Mbtps2 (membrane-bound transcription factor peptidase, site 2): involved in, IEA; ISO
- Mir96 (microRNA 96): acts upstream of, ISO | involved in, ISO
- Npy1r (neuropeptide Y receptor Y1): involved in, IMP PMID:32976883
- Scap (SREBF chaperone): involved in, IBA; IEA; ISO
- Scp2 (sterol carrier protein 2): involved in, IDA PMID:2554812
- Sec14l2 (SEC14-like lipid binding 2): involved in, IDA PMID:11226224
- Srebf1 (sterol regulatory element binding transcription factor 1): acts upstream of or within, ISO | involved in, IEA; ISO

Genes annotated directly: involved in, ISO (7):
- Gnai1 (G protein subunit alpha i1)
- Mapk1 (mitogen activated protein kinase 1)
- Mir182 (microRNA 182)
- Paqr3 (progestin and adipoQ receptor family member 3)
- Prkaca (protein kinase cAMP-activated catalytic subunit alpha)
- Qki (QKI, KH domain containing RNA binding)
- Srebf2 (sterol regulatory element binding transcription factor 2)
